# RBM5

Organism: Homo sapiens
Source: Enrichr library Enrichr Submissions TF-Gene Coocurrence
Set type: genes that most often occur with a transcription factor in gene lists submitted by users
Resource: http://amp.pharm.mssm.edu/Enrichr

Genes (299):
ACIN1, ACTB, ACTG1, ADD3, AHNAK, AKAP13, AKAP8L, AKAP9, ALDOA, ANKRD11, ANXA2, APLP2, ARGLU1, ARID1A, ATF7IP, ATP5F1A, ATP5F1B, ATRX, B2M, BAZ2B, BCLAF1, BHLHE40, BIRC6, BPTF, BRD2,
BTG1, BTG2, CANX, CAPRIN1, CCAR1, CCND2, CCNL1, CCNL2, CD44, CDKN1A, CFLAR, CHD2, CHD3, CHD4, CHD6, CHD9, CIRBP, CLK4, COLEC11, CREBBP, CSDE1, CSNK1A1, CTDSP2, CTNNA1, CTNNB1,
CTSB, DDIT4, DDOST, DDR2, DDX17, DDX21, DDX3X, DDX5, DHX15, DHX9, DMTF1, DNAJA1, DNPEP, DPYSL2, DST, DUSP1, DYNC1H1, DYNLL1, EEF1A1, EEF2, EFNA2, EGR1, EIF1, EIF3A, EIF4A1,
EIF4A2, EIF4B, EIF4G1, EIF4G2, EIF4G3, EIF5, ENO1, EP300, EPRS1, ERBIN, EWSR1, FLNA, FLNB, FNBP4, FOS, FTH1, FUBP1, FUS, GAPDH, GNAS, GNB1, GPI, GRN, GTF2I, HNRNPA1,
HNRNPA2B1, HNRNPC, HNRNPD, HNRNPDL, HNRNPH1, HNRNPH3, HNRNPK, HNRNPL, HNRNPM, HNRNPU, HOOK1, HOOK2, HOOK3, HP1BP3, HSP90AA1, HSP90AB1, HSP90B1, HSPA5, HSPA8, HSPA9, HSPD1, HSPH1, HUWE1, ID2, ILF3,
IQGAP1, ITM2B, ITM2C, IVNS1ABP, JMJD1C, JUN, JUNB, KLF6, KMT2A, KMT2C, KMT2E, KPNB1, KTN1, LASP1, LDHA, LENG8, LRIG1, LUC7L, LUC7L3, MACF1, MACROH2A1, MALAT1, MARCKS, MAT2A, MATR3,
MBNL1, MCL1, MRPS12, MRPS7, MYCBP2, MYH9, MYL6, NAP1L1, NCOA3, NCOR1, NDRG1, NFAT5, NFIB, NIPBL, NISCH, NKTR, NLRP6, NONO, NOP58, NPM1, NUCLEOLIN, NUMA1, NXF1, OGA, OGT,
P4HB, PABPC1, PABPN1, PAPOLA, PCBP2, PCM1, PDCD4, PDPK1, PHIP, PICALM, PIK3R1, PKM, PKN1, PLEC, PNISR, PNN, POLR1G, POLR2A, PRKAR1A, PRKCSH, PRNP, PRP4K, PRPF38B, PRRC2B, PRRC2C,
PSAP, PSMA7, PTBP1, PUM1, PUM2, PXDN, RACK1, RBM25, RBM39, RBM6, RHOB, RPL3, RPL31, RPL5, RPLP0, RPS14, RPS2, RPS24, RPS3, RPS5, RPS6, RPS9, RSRC2, RSRP1, RTN4,
SAFB, SAFB2, SAT1, SCAF11, SEC31A, SERBP1, SETD2, SF1, SF3B1, SFPQ, SLC25A3, SLC38A2, SLTM, SMARCA2, SMARCA4, SMG1, SNRNP70, SON, SPAG9, SPEN, SPTAN1, SPTBN1, SQSTM1, SRCAP, SREK1,
SRRM1, SRRM2, SRSF1, SRSF10, SRSF11, SRSF2, SRSF3, SRSF5, SRSF6, SRSF7, STAT3, TARDBP, TCF4, TFRC, THOC2, THRAP3, TIA1, TOP2B, TPR, TRA2A, TRA2B, TRAF3, TRIP12, TSC22D1, TSC22D3,
TTC3, TUBA1A, TUBA1B, TUBB, TUBB4B, TXNIP, UBC, UBR5, VEGFA, VIM, WNK1, WSB1, XPO1, YBX1, YTHDC1, YWHAB, YWHAE, YWHAZ, ZC3H11A, ZFC3H1, ZFP36, ZFP36L1, ZMYND8, ZNF638
